# nup107

Organism: Homo sapiens
Source: Harmonizome dataset GeneRIF Biological Term Annotations
Set type: biological term
Association: gene-biological term associations from literature-supported statements describing functions of genes
Measurement: association by literature curation

nucleoporin 107kDa. This gene encodes a member of the nucleoporin family. The protein is localized to the nuclear rim and is an essential component of the nuclear pore complex (NPC). All molecules entering or leaving the nucleus either diffuse through or are actively transported by the NPC. Alternate transcriptional splice variants of this gene have been observed but have not been thoroughly characterized. [provided by RefSeq, Jul 2008] (NCBI Entrez Gene Database, 57122)

Genes (3):
NUP160, NUP133, NUP107
